membrane repolarization during cardiac muscle cell action potential
Gallus gallus, Gene Ontology annotations

The process in which ions are transported across a membrane such that the cardiac muscle cell plasma membrane potential changes in the direction from the positive membrane potential at the peak of the action potential towards the negative resting potential.

Identifier: GO:0086013
Parent terms: is a membrane repolarization during action potential; is a cardiac muscle cell membrane repolarization; part of cardiac muscle cell action potential
Child terms with annotated genes: membrane repolarization during atrial cardiac muscle cell action potential (2); membrane repolarization during ventricular cardiac muscle cell action potential (10)
Aspect: biological process
Evidence codes: IBA biological aspect of ancestor; IEA electronic annotation

Genes annotated directly (5):
- KCNE1 (potassium voltage-gated channel subfamily E regulatory subunit 1): involved in, IEA
- KCNH2 (potassium voltage-gated channel subfamily H member 2): involved in, IBA; IEA
- KCNH6 (potassium voltage-gated channel subfamily H member 6): involved in, IBA
- KCNJ2 (Potassium inwardly rectifying channel subfamily J member 2): involved in, IEA
- KCNQ1 (potassium voltage-gated channel subfamily Q member 1): involved in, IEA

Further genes annotated to more specific terms (8):
- A0A8V1A1B4
- DLG1 (discs large MAGUK scaffold protein 1)
- KCNE2 (potassium voltage-gated channel subfamily E regulatory subunit 2)
- KCNE3 (potassium voltage-gated channel subfamily E regulatory subunit 3)
- KCNE4 (potassium voltage-gated channel subfamily E regulatory subunit 4)
- KCNE5 (potassium voltage-gated channel subfamily E regulatory subunit 5)
- KCNJ5 (Potassium inwardly rectifying channel subfamily J member 5)
- KCNJ8 (Potassium inwardly rectifying channel subfamily J member 8)
